Reticular dermal cell, Dermal papilla
Mus musculus, CellMarker 2.0

Papers: Distinct Regulatory Programs Control the Latent Regenerative Potential of Dermal Fibroblasts during Wound Healing. Cell stem cell 2020 (PMID 32755548)
Tissue: Dermal papilla
Condition: normal

Marker genes (1):
- Dlk1 (delta like non-canonical Notch ligand 1): experiment (PMID 32755548)
